Organism: Gallus gallus
Source: Gene Ontology annotations
Aspect: biological process
Evidence codes: IEA electronic annotation

Genes annotated directly (1):
- FGF10 (fibroblast growth factor 10): involved in, IEA

GO term: positive regulation of urothelial cell proliferation
Any process that activates or increases the rate or extent of urothelial cell proliferation.
Identifier: GO:0050677
Synonyms: up regulation of urothelial cell proliferation; up-regulation of urothelial cell proliferation; upregulation of urothelial cell proliferation
Parent terms: is a regulation of urothelial cell proliferation; is a positive regulation of epithelial cell proliferation
Regulates: positively regulates urothelial cell proliferation
